Organism: Dictyostelium discoideum
Source: Gene Ontology annotations
Aspect: biological process
Evidence codes: ISS sequence or structural similarity

Genes annotated directly (1):
- nedd8 (ubiquitin-like protein Nedd8): involved in, ISS (occurs in imaginal disc cell)

GO term: cell population proliferation
The multiplication or reproduction of cells, resulting in the expansion of a cell population.
Identifier: GO:0008283
Parent terms: is a cellular process
